Organism: Schizosaccharomyces pombe
Source: Gene Ontology annotations
Aspect: cellular component
Evidence codes: ISO sequence orthology

Genes annotated directly (2):
- elg1: part of, ISO
- rfc1: part of, ISO

GO term: nuclear DNA replication factor C complex
A nuclear complex of five polypeptides that loads the DNA polymerase processivity factor proliferating cell nuclear antigen (PCNA) onto DNA, thereby permitting processive DNA synthesis catalyzed by DNA polymerase delta or epsilon. In Saccharomyces and several other species, the subunits are known as Rfc1p-Rfc5p, although subunit names do not necessarily correspond between different species.
Identifier: GO:0043599
Synonyms: nuclear RFC
Parent terms: is a DNA replication factor C complex; is a nuclear protein-containing complex; part of nuclear replisome
